Organism: Homo sapiens
Source: miEAA, NPInter precursor

microRNAs (7):
hsa-mir-6838, hsa-mir-181c, hsa-mir-448, hsa-mir-421, hsa-mir-181d, hsa-mir-30c-1, hsa-mir-107

microRNA set: NONHSAG014894
